# IgG Deficiency disorder

Organism: Homo sapiens
Source: Enrichr library DisGeNET
Set type: genes associated with a disease
Resource: https://www.disgenet.org

Genes (10):
IL5, XIAP, IGHG2, IL4, TLR7, IGKC, MBL2, HLA-A, IL10, HFE
